# neural plate anterior/posterior regionalization

Organism: Canis lupus familiaris
Source: Gene Ontology annotations
Aspect: biological process
Evidence codes: IEA electronic annotation

The process that regulates the coordinated growth and differentiation that establishes the non-random anterior-posterior spatial arrangement of the neural plate.

Genes annotated directly (2):
- CELSR2 (cadherin EGF LAG seven-pass G-type receptor 2): involved in, IEA
- NOG (noggin): involved in, IEA

Identifier: GO:0021999
Parent terms: is a anterior/posterior pattern specification; is a neural plate regionalization
